cytoskeleton-dependent intracellular transport (GO:0030705)
Mus musculus, miEAA, GO Annotations indirect mature

microRNAs (51):
mmu-let-7b-5p mmu-miR-10a-5p mmu-miR-10b-5p mmu-miR-1192 mmu-miR-124-3p mmu-miR-129-1-3p mmu-miR-129-2-3p mmu-miR-129-5p mmu-miR-149-5p mmu-miR-15a-5p mmu-miR-17-5p mmu-miR-181a-5p mmu-miR-1896 mmu-miR-18a-5p mmu-miR-18b-5p mmu-miR-190a-5p mmu-miR-223-3p mmu-miR-290a-5p mmu-miR-292a-5p mmu-miR-297a-5p mmu-miR-301b-3p mmu-miR-3067-5p mmu-miR-3082-5p mmu-miR-31-5p mmu-miR-324-3p
mmu-miR-325-3p mmu-miR-329-3p mmu-miR-340-5p mmu-miR-342-3p mmu-miR-34b-5p mmu-miR-362-3p mmu-miR-362-5p mmu-miR-377-3p mmu-miR-466d-5p mmu-miR-466f-3p mmu-miR-466i-3p mmu-miR-466i-5p mmu-miR-466k mmu-miR-466l-5p mmu-miR-466m-3p mmu-miR-466o-3p mmu-miR-495-3p mmu-miR-5098 mmu-miR-5101 mmu-miR-541-5p mmu-miR-582-5p mmu-miR-653-5p mmu-miR-706 mmu-miR-758-3p mmu-miR-7b-5p
mmu-miR-9-5p
